Gene set: 19838208-TableS3
Species: Homo sapiens
Database: Harmonizome dataset GeneSigDB Published Gene Signatures
Study: PMID:19838208
Link: http://genesigdb.org/genesigdb/signaturedetail.jsp?signatureId=19838208-TableS3
Set type: PubMedID
Association: gene-PubMedID associations by PubMedID of publication reporting gene signature
Measurement: association by data aggregation

Genes (129):
ABCA3 ABCC3 ABLIM2 ACTA2 ADH1A AIF1L AKR1C3 AOPEP AQP3 ARHGDIB ARID5B ASPM ATP6V1B1 AURKB AZGP1 C1orf116 CA12 CAMK2B CAMK2N1 CAT CCDC69 CCL2 CCNA2 CCNB1 CCNB2
CD36 CDC45 CDCA7 CDH13 CDT1 CES2 CFI CLDN1 CNN3 CPVL CRAT CRYAB CXADR CXCR4 CYP1B1 DENND2D DTL DUSP23 E2F2 EEF1A2 ELF3 EMP3 EPCAM EPHA2 EXO1
FAP FARP1 FGFBP1 FLRT3 FOXQ1 FRMPD1 FUCA1 FUT3 GALNT3 GPNMB GSTA4 HMMR HRK HSPB1 ICA1 ID1 ID2 ID3 IGFBP5 IMPA2 ITGA10 ITGB2 KIF2C KLK7 KRT10
KRT13 KRT7 LAPTM5 LFNG LY6E MCM5 MCM7 MGP MT1G MT2A MYO5C NUSAP1 PHF19 PHGDH PIR PKP2 PLEK2 PMP22 PRC1 PRKD1 PSCA RARRES1 RERG RHOBTB3 RIN1
SERPINA5 SERPINB1 SERPINF2 SIGIRR SLC6A14 SLCO2A1 SPRED1 SPRY1 ST3GAL5 ST6GALNAC2 STC1 TACC2 TCEAL6 TESK1 THBS1 TLL1 TMEM125 TROAP TSPAN1 TTC39B TUBB3 TUBG2 TUFT1 TUT7 UBAP1
UBE2C UGT1A1 UHRF1 ZBTB5
